Organism: Homo sapiens
Source: singleCellBase
Tissue: Ovary

Markers, PMID 31320652 (14):
- PECAM1 (platelet and endothelial cell adhesion molecule 1)
- TM4SF1 (transmembrane 4 L six family member 1)
- CCL21 (C-C motif chemokine ligand 21)
- CCL14 (C-C motif chemokine ligand 14)
- TXNIP (thioredoxin interacting protein)
- SOCS3 (suppressor of cytokine signaling 3)
- CD34 (CD34 molecule)
- CLDN5 (claudin 5)
- TFF3 (trefoil factor 3)
- CCN2 (cellular communication network factor 2)
- ANGPT2 (angiopoietin 2)
- EGFL7 (EGF like domain multiple 7)
- NNMT (nicotinamide N-methyltransferase)
- VWF (von Willebrand factor)

Markers, PMID 32783948 (2):
PECAM1, CDH5

Cell type: Endothelial cells, Ovary
Papers: Single-cell reconstruction of follicular remodeling in the Human adult ovary | Comparison of Human Antral Follicles of Xenograft versus Ovarian Origin Reveals Disparate Molecular Signatures
